diamine N-acetyltransferase activity
Schizosaccharomyces pombe, Gene Ontology annotations

Catalysis of the reaction: an alkane-alpha,omega-diamine + acetyl-CoA = an N-acetylalkane-alpha,omega-diamine + CoA + H+.

Identifier: GO:0004145
Synonyms: diamine acetyltransferase activity
Parent terms: is a N-acetyltransferase activity
Aspect: molecular function
Evidence codes: ISO sequence orthology; ISS sequence or structural similarity

Genes annotated directly (2):
- SPOM_SPAC1002.07C (N-acetyltransferase Ats1): enables, ISS (part of putrescine catabolic process)
- SPOM_SPAC9.02C (polyamine N-acetyltransferase): enables, ISO
